middle ear morphogenesis (GO:0042474)
Homo sapiens, miEAA, GO Annotations indirect mature

microRNAs (8):
hsa-miR-1180-3p hsa-miR-200c-3p hsa-miR-21-5p hsa-miR-375-3p hsa-miR-451a hsa-miR-484 hsa-miR-744-5p hsa-miR-93-5p
